floor plate development
Homo sapiens, Gene Ontology annotations

The progression of the floor plate over time from its initial formation until its mature state.

Identifier: GO:0033504
Parent terms: is a animal gross anatomical part developmental process; part of neural tube development
Child terms with annotated genes: floor plate morphogenesis (1)
Aspect: biological process
Evidence codes: IEA electronic annotation; ISS sequence or structural similarity; TAS traceable author statement

Genes annotated directly (4):
- CHRD (chordin): involved in, TAS PMID:11790302
- COBL (cordon-bleu WH2 repeat protein): involved in, ISS; IEA
- FOXB1 (forkhead box B1): involved in, ISS; IEA
- STIL (STIL centriolar assembly protein): involved in, ISS

Further genes annotated to more specific terms (1):
- GLI2 (GLI family zinc finger 2)
